PD166478
Homo sapiens, Probes & Drugs

Targets (4):
- LMNA (lamin A/C): biochemical pActivity 4.9
- MGLL (monoglyceride lipase): biochemical pActivity 5.54
- ALDH1A1 (aldehyde dehydrogenase 1 family member A1): biochemical pActivity 4.7
- HPGD (15-hydroxyprostaglandin dehydrogenase): biochemical pActivity 4.85
